Organism: Gallus gallus
Source: Gene Ontology annotations
Aspect: biological process
Evidence codes: IDA direct assay; IEA electronic annotation

Genes annotated directly (4):
- LRP4 (LDL receptor related protein 4): involved in, IEA
- AGRN (agrin): involved in, IDA (occurs in myotube) PMID:8522611; IDA PMID:9151673
- MUSK (muscle associated receptor tyrosine kinase): involved in, IEA
- RAPSN (receptor associated protein of the synapse): involved in, IEA

GO term: skeletal muscle acetylcholine-gated channel clustering
The accumulation of acetylcholine-gated cation channels in a narrow, central region of muscle fibers, in apposition to nerve terminals.
Identifier: GO:0071340
Synonyms: skeletal muscle AChR clustering; skeletal muscle nicotinic acetylcholine receptor clustering
Parent terms: is a receptor clustering; part of postsynaptic membrane organization; part of neuromuscular junction development
